Transcription factor: ZNF419 (zinc finger protein 419)
Species: Homo sapiens
Database: ChEA3 tissue library, hematopoietic
Content: genes co-expressed with the factor in samples of this tissue

Co-expressed genes (300):
SVOP, MYO15A, PLA2G4C, USHBP1, TSPAN10, TOGARAM2, TSLIG3C, TYRO3, ZBTB8B, SYT12, P2RX5-TAX1BP3, HAP1, SCIN, KCNA7, GHR, ZNF716, MOGAT3, DRAXIN, MORN3, ZNF713, MAST1, AC073065.3, CPT1C, PLA2G2C, DACT3,
MOBP, ADAMTS4, RP11-5K16.3, PDE4C, EFCAB11, KCNB1, FRMPD1, TMEM130, BCAS4, CDKL5, DMC1, CHST6, SLC30A4, CA5A, TCF23, SSTR2, HAMP, PCDHA9, RIMS2, CCR4, MPLKIP, SLC35E3, RND1, PLPP2, PROSER3,
KCNJ6, SLC1A6, HCAR1, MYH7B, ARPIN, BMPR1A, GGT6, DAPK2, MDS2, BCL2L14, GTF2IRD1, SCRG1, RP11-286N22.8, MIOX, SCN3B, ZNF843, TBXA2R, DENND2A, TACC2, C2orf92, RP3-499B10.3, PCDHB1, GREB1, SH2D3A, H2BC26,
ATP6V0D2, ZNF382, CTRC, ATP1A4, ZNF674, SLC19A4P, ZNF554, MARVELD3, ITGA1, HINFP, GLB1L3, EML1, CYP27C1, FGF13, CFAP74, ARHGEF4, OPA3, CAMK2B, MAPK8IP2, NPFFR1, GNRHR2, ADGRG2, TMEM134, RP11-484L7.1, SLITRK2,
GEMIN6, RPH3A, SLC60A2, PRSS27, CFAP221, SULT2A1, ADGRF1, CCDC30, RPS6P20, STMND1, C5AR2, NPHP1, TFAP4, ADAM29, PODNL1, RP11-809N15.3, DNAL1, LDB3, FBLIM1, ZNF556, ZNF793, RSPH10B2, CNDP1, MRPS17P1, CATSPERG,
CA6, PLXDC1, SLC24A2, TLCD2, PRKN, RP11-680E19.1, FBXO27, PTGR2, GNAL, SLC16A10, HMGB1P8, DMWD, KIR3DX1, RP11-628J14.1, ZNF774, ZNF619, SLC29A4, CACNA1A, MGAT4C, KSR2, RSPH10B, SPATA17, CYP2B7P, RBFOX3, TERB1,
ONECUT3, HES2, ANKS1B, L2HGDH, FER1L5, MAS1, NIPAL1, Z97634.3, HMGB1P39, SYNPO2L, SLC47A1, PRELP, FUT2, TMC7, PKD1L2, SHH, RBM22P2, WNT9B, CEACAM19, SLC28A2, WTIP, GJC1, OPRD1, RENBP, TRPV3,
RP11-15G8.1, RNF207, PIGR, AL354828.1, ZIK1P1, DISP2, RHBG, RILPL1, CTB-167G5.6, IYD, ZNF19, LRRC36, CNTNAP3B, PCDHB9, RP11-29B11.5, SLC7A14, KIF6, COLEC12, RFTN2, SPIRE2, RP11-44F14.1, ANKS4B, SAMD5, MALL, GPR83,
ZBTB8A, MOCS3, AC092933.4, TRIM72, PAAF1, RP11-2I17.1, PRR19, RP11-307A17.2, TMEM192, SLC51A, TRIM73, ZNF383, SLC25A16, CDC20B, MTFMT, WDR31, LINC03042, CFAP251, ACBD7, AVIL, YWHAQP5, ARMC9, CYP2B6, AC074019.2, MARCKSL1P2,
LRMDA, SLC26A8, MSANTD1, AC006386.1, AC012005.1, DRC3, ZNF483, SLC14A2, FER1L4, KCNE4, MYPN, AL049794.1, EFCAB12, ESYT3, SPATA6L, ARHGAP28, SCD5, KCTD19, MLPH, CIART, LRTM1, WDPCP, FBXO43, AC137527.2, AGPAT5P1,
GALR1, RP11-153F5.2, SOX13, AC007557.5, ODAPH, PTGIR, CTB-147N14.7, HFE, RP11-111M22.2, RP11-382D8.5, SLC52A1, AC006335.10, AC009947.2, PDCD6IPP2, RP11-529J17.5, RP11-17E15.1, IGHVII-62-1, FXYD6P3, RP11-627K11.5, HTRA4, AC087651.1, AC005042.1, AC006499.9, AC007322.5, AC008622.1,
AC008641.1, AC011380.1, AC012363.1, AC016734.1, AC018902.1, AC022210.1, AC026449.1, AC055866.1, AC069499.1, AC073130.2, AC091304.1, AC098784.1, AC104581.1, AC105009.1, AC126407.1, AL049872.1, AL138751.1, AL158839.1, AL356135.1, AP001888.1, CR759815.1, CR847794.1, CT476828.15, CT476828.7, CT476828.8
